Organism: Homo sapiens
Source: Harmonizome dataset GO Biological Process Annotations 2015
Set type: biological process

Genes (101):
APOD, SOX15, F7, GJA1, NINJ1, PAX7, FPGS, APOA5, NNMT, NREP, CEBPB, NR0B2, MATN2, BAK1, BCL2, APOA1, MTPN, FGF10, CDK4, KLK6, EYS, TGFBR2, CAD, NRF1, FLT3,
ANGPT2, JAM3, IGF2R, ISL1, TYMS, PTPN3, LCP1, CDKN1A, OMG, PGF, ERBB4, SOX2, UCP2, PLG, RTN4RL1, CCNA2, EIF4A1, CEBPA, ADM, BAAT, ULK1, CSPG5, PPAT, ALDOC, C5AR1,
TSPO, APOA2, GAP43, ADAM15, GPX1, NINJ2, TEC, PDX1, ATIC, TM4SF4, CCNB1, WNT1, HGF, UGT1A1, CXCL12, TNC, MYF6, LARGE1, IGFBP1, NOTCH1, ENO3, CCND1, TGFB1, CTNNA1, PTPRU,
AXL, GATM, CFLAR, APOE, NEFL, CPB2, UPF2, GSN, JUN, CCL2, JAK2, GFAP, TGFBR3, NR4A3, MSTN, PPARG, PFKFB1, RTN4RL2, MED1, CHL1, GAS6, CDK1, CPQ, PRPS2, LPIN1,
TEK

Gene set: regeneration
The regrowth of a lost or destroyed body part, such as an organ or tissue. (Gene Ontology, GO_0031099)
Link: http://amigo.geneontology.org/amigo/term/GO:0031099
